Pathway: Levocabastine H1-Antihistamine Action
Species: Homo sapiens
Database: SMPDB, Enrichment Map gene sets
Identifier: SMP0060224

Genes (8):
- NFKB1 (nuclear factor kappa B subunit 1)
- ITPR1 (inositol 1,4,5-trisphosphate receptor type 1)
- HRH1 (histamine receptor H1)
- GNB1 (G protein subunit beta 1)
- PLCB1 (phospholipase C beta 1)
- PRKCB (protein kinase C beta)
- GNAQ (G protein subunit alpha q)
- GNG2 (G protein subunit gamma 2)
